Gene set: PMC6961462-NIHMS1544104-supplement-Sup Tab.xlsx-Sup Table 3 a-Supplementary Table 3 Genes Regulated By A MYB In Humans And Macaques Bold Genes With Reduced Expression In Group 3 MYB
Species: Homo sapiens
Database: Enrichr library Rummagene transcription factors
Study: PMC6961462
Set type: gene sets mined from supplementary tables of open-access papers
Resource: https://rummagene.com/

Genes (525):
ACACA ACBD3 ACER2 ADAM2 AGPAT5 AIMP2 AKAP3 ALDOA ALKBH5 ALYREF ANAPC13 ANXA4 AP1G1 AP3S1 ARL4A ARL4D ARL6 ARL6IP1 ASNSD1 ATF7IP ATG12 ATG4C ATOX1 AURKA AZI2
BAG2 BAP1 BBIP1 BCLAF1 BRD8 BRMS1 BTBD10 BUB1 BUD31 CACUL1 CACYBP CALM2 CAND1 CAPZA1 CATSPERD CATSPERZ CBLL1 CBLL2 CBX5 CCDC112 CCDC169 CCDC169-SOHLH2 CCDC59 CCDC66 CCDC77
CCDC97 CCNT1 CCNT2 CDC37L1 CDC42SE1 CDCA3 CDCA7L CDKN2A CDKN2B CDO1 CENPM CENPP CEP162 CEP44 CEP63 CEP85 CEP95 CERT1 CFAP45 CHCT1 CHURC1-FNTB CIC CKAP5 CKS1B CKS2
CLXN CNNM2 CNOT8 COA4 COMMD4 COMMD8 COX20 COXFA4 CPSF6 CREG2 CROCC CSTF1 CSTF2T CTDNEP1 CTDSPL2 CUL3 CUTA CWC25 CYCS CYP4X1 DBR1 DDX39A DDX50 DHRS3 DIS3
DLG4 DMRTC2 DNAJB4 DNAJB9 DTL DTWD1 DUSP18 DYRK3 EFCAB7 EID2 EIF2B2 EIF3B EIF4A2 ERLIN2 ESRP2 ETAA1 ETNK1 EZH2 FADS2 FAM117A FAM181A FAM216A FAM227B FBXO33 FBXO34
FBXO8 FEN1 FH FICD FIP1L1 FKBP6 FLVCR1 FMN1 FNTB FRA10AC1 FSIP2 FUBP1 FUT4 FXN GABARAP GABPB2 GALM GEMIN6 GET1 GGT1 GGT2P GGT3P GGTLC1 GGTLC2 GGTLC3
GIN1 GINS1 GIPC2 GLE1 GMPR2 GOLT1B GON4L GOPC GTF2A1 H1-2 H1-4 H2AC18 H2AC19 H2AC4 H2AC8 H2AX H2AZ1 H2AZ2 H2BC5 H4C1 H4C11 H4C12 H4C13 H4C14 H4C15
H4C16 H4C2 H4C3 H4C4 H4C5 H4C6 H4C8 H4C9 HACD2 HADH HDGFL1 HDGFL2 HENMT1 HNRNPA1 HNRNPA1L2 HNRNPA1L3 HNRNPAB HNRNPC HNRNPCL1 HNRNPCL2 HNRNPCL4 HNRNPF HNRNPK HNRNPLL HORMAD1
HS2ST1 HSF2 IFT122 IFT80 INO80E INTS7 IQCC ITFG2 JTB KASH5 KDM5A KIF20A KIFC1 KLF9 KPNB1 KRT23 LAMTOR5 LCLAT1 LDHAL6A LDHAL6B LDHC LIPT1 LNP1 LONP1 LPXN
LRR1 LRRC40 LUC7L2 LYPD4 LYZ MAGOHB MARCHF11 MAZ MBD1 MBD4 MCMDC2 MDH1 MEIOC MEIOSIN MEMO1 MEPCE METTL25 MGAT4D MIS18BP1 MLH3 MORC1 MORC3 MPDU1 MRPL13 MRPL19
MRPL45 MRPL51 MRPS33 MT-ATP6 MT-ATP8 MT-CO1 MT-CO2 MT-CO3 MT-CYB MT-ND1 MT-ND2 MT-ND3 MT-ND4 MT-ND4L MT-ND5 MT-ND6 MTBP MTERF1 MTHFS MTRFR MTTP MYCBP2 MYL12A MYL12B NDUFA9
NEDD8 NEMP2 NKAPD1 NLE1 NME9 NOL8 NR6A1 NRL NUDT2 NUDT4 NUDT6 NUP155 NUP42 NUS1 PABPC1 PABPC3 PAFAH2 PAK4 PAN3 PBK PCNX4 PDAP1 PDE1C PDRG1 PEX1
PEX26 PGAP4 PGD PGM2L1 PHF7 PHLDB3 PIBF1 PIH1D2 PIP4P1 PIWIL1 PIWIL2 PLAAT1 PLAAT5 PMM1 PMS2 PNPLA8 PNPT1 POLDIP3 POLG2 POLK POLR1B POLR1F POLR2E POM121L2 PPIP5K2
PPM1D PPM1E PPM1G PPP3R2 PRB1 PRB2 PRB3 PRB4 PRH1 PRH2 PRPF19 PRPF31 PSIP1 PSMD8 PSRC1 PTGES3 PTRH2 QRICH2 QSOX1 RAB3IP RAD51 RAD51AP1 RAE1 RAPGEF6 RBKS
RBM14 RBM14-RBM4 RBM46 RBM48 RCCD1 RECQL REXO2 REXO5 RFWD3 RGS2 RGS5 RIC8B RMI1 RNF17 RNF20 RPRD1B RPS19 RPS26 RPS26P11 RPS29 RSBN1 RUMY1 RUMY2 RUMY3 RUMY4
SAC3D1 SAFB SAP30 SASS6 SBNO1 SDHC SELENOF SF3A2 SF3B1 SHC1 SHTN1 SLC25A35 SLC35B3 SLC4A1AP SLC60A2 SLC71A1 SMARCD2 SMC2 SMC4 SMIM10L1 SNAPC3 SNRNP70 SNRPF SNUPN SNX13
SNX8 SOHLH2 SPAG17 SPATS1 SPATS2 SPPL3 SRP9 SRRT SRSF10 SRSF11 SRSF3 SRSF6 SRSF7 SSBP1 ST13 ST13P4 ST13P5 STAT1 STEAP1 STEAP1B STN1 STT3B SULT1A1 SULT1A2 SULT1A3
SULT1A4 SUPT7L SYCP1 SYNGR4 TADA2A TAS2R14 TASOR2 TBC1D15 TBP TCTA TFPT TFRC THOC1 THTPA TIAL1 TIMM23 TIMM23B TKTL2 TLCD3B TMED5 TMEM106B TMEM143 TMEM248 TMEM258 TMEM69
TNFRSF21 TOMM40 TOMM5 TOMM7 TOMM70 TOP2A TRIM45 TRIM50 TRIM61 TRMT10A TRMT13 TSGA10 TTC21A TTI1 TUBA1B TUBGCP3 TXNDC16 TZMP1 U2AF2 UBE2S UCP2 USP17L1 USP17L10 USP17L11 USP17L12
USP17L13 USP17L15 USP17L17 USP17L18 USP17L19 USP17L2 USP17L20 USP17L21 USP17L22 USP17L24 USP17L25 USP17L26 USP17L27 USP17L28 USP17L29 USP17L3 USP17L30 USP17L4 USP17L5 USP17L6P USP17L7 USP17L8 USP5 USP53 VMP1
VPS26C VPS33A VTA1 WDR37 WDR74 WRNIP1 XPNPEP3 YY1AP1 ZBTB32 ZCWPW1 ZCWPW2 ZFAT ZFHX2 ZFP30 ZFP91 ZKSCAN8 ZMAT1 ZNF184 ZNF582 ZNF768 ZNF770 ZNF846 ZNF878 ZSCAN2 ZSCAN29
